Set: Chromosome 22 trisomy
Species: Homo sapiens
Database: Enrichr library Rare Diseases AutoRIF Gene Lists
Set type: genes associated with a disease
Resource: https://amp.pharm.mssm.edu/geneshot/

Genes (114):
ABL1 ALPL ARID1A ARSA ARSL BAD BCL2 BCR BRAF CALB2 CASK CBFB CCND2 CCS CD19 CD2 CD22 CD34 CD4 CD7 CD99 CDKN2A CEL CHAT CHD7
CHIA CLIC2 CLTCL1 CPM CRKL CSF2RA DLK1 DOCK1 EGF EGFR ETV6 EWSR1 FGFR2 FLI1 FLT3 FMR1 G6PD GALE GATA1 GFAP GNB1L HIC2 HTRA1 IGF1R IGLC1
IHH IL10 INS ITCH ITK JAG1 JAK2 KIT KRAS LZTR1 MAG MCC MECP2 MED12 MN1 MOS MRTFA MTOR MYB MYC MYH11 NF1 NF2 NFKB2 NKX2-5
NRAS NRXN1 NSD1 NTS OLAH PAX3 PAX8 PBRM1 PDGFB PDGFRB PER3 PGD PML PTER PTPRD RAB39B RANBP1 RARA RB1 RET RP1 RUNX1 RUNX1T1 SCT SHANK3
SHOX SMARCA2 SMARCA4 SMARCB1 SNRPN SOX3 TBX1 TEF TNF TOP3B TP53 UPF3B ZEB2 ZNF74
